Organism: Mus musculus
Source: Alliance of Genome Resources curated wild-type expression
Aspect: anatomical structure

Genes expressed here (1):
- Adamts9 (ADAM metallopeptidase with thrombospondin type 1 motif 9): (TS15, RNA in situ) PMID:15939373

Structure: 1st branchial arch maxillary component mesenchyme derived from head mesoderm
Identifier: EMAPA:16392
Parent terms: is a 1st branchial arch mesenchyme derived from head mesoderm; part of 1st branchial arch maxillary component mesenchyme
